Organism: Homo sapiens
Source: Harmonizome dataset DisGeNET Gene-Disease Associations
Set type: disease
Association: gene-disease associations curated from genetic association studies
Measurement: genetic association by data aggregation from genome-wide association and other genetic association studies

Genes (702):
DOK7, RLIM, CUL4B, HDAC8, FGF8, GMNN, LPAR2, GTF2E2, RAD51, MRGPRX4, SYCP3, ARL6, TINF2, ARID1A, ARID2, HSPG2, EIF2S3, KDM5C, POMGNT1, AMH, CILK1, RAB18, GPR161, EP300, DMRT3,
CD44, GATA4, HLA-DQB1, PIGN, LZTR1, DDB2, HES7, PTCH1, INSR, SYNE1, FGF17, SEMA3A, RPGRIP1, MAP3K20, CC2D2A, EBF3, PHIP, PEX13, SMC3, CREBBP, SSTR4, BBS5, FGD1, PTGDS, MKRN3,
CYP17A1, GART, ADNP, TMEM107, GLI3, POLR1D, CITED2, RFWD3, GRIA3, ADRA2B, ALG8, SYNE2, PLAGL1, FANCI, KMT2A, CYP11A1, CDC45, TSPYL1, LMBR1, FKRP, TFAP2A, MMP1, CSPP1, PACS1, RAP1A,
BCL10, RAB23, FANCG, SPAG5, AFF4, SRD5A2, MYH7, TMEM258, WNT3, NPBWR2, USP1, TMEM67, BBS10, KDM6B, ZFPM2, ANOS1, FKTN, FRAS1, ORC4, KIR3DL2, LPAR3, RAD51C, NF1, DYNC2H1, ANXA5,
RXFP2, GSC, CIRBP, PAICS, XPC, OTUD6B, PEX11B, FLNB, IL31, MIER1, CBL, ALG12, NOTCH3, TOE1, GATA1, TCOF1, BBS12, FCGR1A, CYB5A, LETM1, F2R, RAP1B, HOXA11, GP1BB, GFER,
KDM6A, VAC14, CCDC22, ITGA7, BMP4, ATP6V0A2, SALL1, PUM1, CEP290, POLR1C, GLI1, WDR11, MTMR14, KAT6A, DHCR7, TSPY1, GNRH1, ZNF215, DPF2, RBMY1D, FANCL, STS, KIR2DS1, STRA8, GLE1,
BBS1, CCBE1, COG1, EBP, STK11, NEDD4L, VPS13B, TACR3, TXNRD2, ARX, SOX2, CNTNAP2, BRAF, BCOR, IL22, STAR, PAX6, RAD21, SKI, CLIP2, PEX14, CALCA, EXT2, POMGNT2, SMC1A,
NR5A1, SAMD9, SEMA3E, GJB2, MYF6, SOX4, NPAP1, SGPL1, ERCC8, FBN1, DYNC2I2, XRCC4, STT3B, DNM2, SUZ12, DMPK, CPLX1, FGFRL1, ZBTB16, NELFA, SMARCA4, B4GALT7, ANK1, BLM, HPSE2,
MYL2, BUB1B, B9D1, ANKRD11, UCHL1, MBD5, ERCC5, PHACTR1, TGDS, STAG1, YY1, SZT2, NUMA1, FANCE, SLC22A3, VANGL1, AUTS2, SEC23A, PHF6, DLX4, POMT1, SIN3A, TMEM231, GLI2, RRAS,
HIRA, HSPA4, FZD2, ALX4, PRDM9, ATAD3A, DAZ1, ATP2B1, EZH2, MARCHF1, KMT2E, SOS1, ELN, MKKS, UBE2T, CFTR, HESX1, NAA10, CASP3, ATPAF2, BBS2, MKX, GGCT, MAPRE2, GATA6,
DNAJC19, HYLS1, MTM1, LARGE1, JMJD1C, NSUN2, TMEM70, GPR42, CEP120, LHCGR, LIMK1, ESCO2, DDX3Y, MYOD1, GPC6, CCDC141, BBS9, SPRY4, RERE, MMP11, RIN2, ACTB, NUP88, GTSF1, AXL,
TBX22, LIFR, SMAD4, PGK2, GATA5, PORCN, PBX1, DNMT3A, PEX3, CHD4, PALB2, COLEC11, POU5F1, HRAS, TMEM94, ERCC3, KISS1, SOD1, G6PC3, RAF1, FLI1, FEZF1, RXYLT1, DUSP6, PEX6,
TUBA1A, CLP1, NSMF, ACKR3, MSX1, LCN2, DLL3, RFC2, SOX10, TMCO1, MEFV, HERC2, ST13, RIT1, ATP2A1, HBA2, DYNC2I1, ACTG2, NANOS2, IFT80, UBA1, DHODH, FAS, MEGF8, PIWIL4,
LIG4, ALKBH8, EVC, TTC8, IL17RD, AR, POLR3B, FANCB, HSD3B2, GPR151, GDF1, LRIG2, MRAP, BDNF, MRGPRX3, KIF7, ERCC2, MMP2, SRY, HNRNPK, NPHP1, PMM2, ARID1B, PIEZO2, TBCE,
DACT1, TAF6, ATRX, PHF8, ADRA1A, UBR1, HS6ST1, CRPPA, UTF1, ARNT2, SLC26A2, MECP2, IL27, RBMY1A1, TPT1, ACTA1, ROR2, MYLK, BRCA1, MED13L, PEX12, CD96, EMG1, BRIP1, WT1,
GMPPB, OTX2, CTCF, FANCC, GPC3, CDT1, TCF4, RPL29, PIK3C2A, PRDM16, EGR4, GPX4, ZNF214, TRRAP, NKX2-5, DYNC2LI1, LAS1L, EVC2, RSPO2, MED12, NRXN1, TBX3, B9D2, STRBP, ATN1,
FREM2, RYR1, FLNA, RAPSN, GRIP1, PROK2, MYH3, PTBP2, PEX5, FTO, TBL1XR1, AKR1C2, GTF2IRD1, TMEM216, MRAS, LHX4, FANCA, NDP, TRIM32, BRD2, PEX19, POR, RREB1, SMARCC2, FANCM,
COMT, ORC6, NNT, SOX11, SNRPN, PPP1CB, NKX2-6, B3GLCT, BBS4, SMOC1, UFD1, POLD1, MYDGF, RPL10, BRSK2, SPECC1L, USP9Y, AKR1C4, BBS7, PLK4, KIR2DS2, MPLKIP, DAZ4, PTDSS1, KAT6B,
CDC42, PHGDH, FGFR3, FANCF, XRCC2, WNT7A, FGF14, TRIP4, EED, STAC3, NOTCH2, COL6A1, KLHL15, PYCR1, SETD5, SOX3, WNT5A, NOX4, EDNRA, STT3A, MAP3K1, COG5, HIBCH, DUOX2, ORC1,
ZSWIM6, MUSK, PEX10, WWOX, CTBP1, CDC6, MYH11, CYP19A1, ASH1L, THOC6, PEX16, ARVCF, RPGRIP1L, NDN, COL4A1, HBA1, RTTN, MAP2K1, DKKL1, KDM5A, OXER1, KDM5B, SMARCB1, FUZ, JAG1,
RBM10, PTPN11, SEC24C, MC2R, GTF2H5, HOXA10, BCL2L1, CHRNG, MCTP2, AXIN1, ANKLE2, ESR1, MID1, TPM2, MKS1, TAC3, KANSL1, GABRD, CHRM3, SOX9, NXN, TUBB, CLCN4, GJB6, PDE4D,
PDE4B, NIPBL, RNF113A, CDON, TBC1D20, KRAS, DIS3L2, NR1I2, LGR6, BBIP1, CDKN1C, CFAP418, PACS2, MYRF, DHH, VAMP7, DAZ2, HNF1B, SDCCAG8, BRCA2, APC2, DVL1, STRA6, BAZ1B, A2ML1,
PEX2, IFT172, MAP2K2, RAC1, AP1S2, BRWD3, NSD2, UQCC2, IL17D, WDR35, RARB, NRAS, IGF1R, DVL3, PNPLA6, DCC, RECQL4, MAGEL2, SLX4, CDCA7, MYMK, CXCR6, RASA2, PDE4A, HSD17B3,
SELENON, FLRT3, PEX26, IRF6, TBL2, ABL1, TP63, CDH11, FGFR2, CKAP2L, SLC35D1, DHDDS, SLC25A24, FMR1, C2CD3, DNAJC21, LFNG, HLA-DRB1, B3GNT1, POMT2, GNRHR, LMOD1, GJA5, FANCD2, ACTA2,
NSD1, LZTFL1, POMK, MESP2, HSF1, PRKAR1A, PEX1, FGFR1, CEP55, SUFU, TBX1, IRX5, SLC52A2, DKC1, MRGPRX1, BAX, IGFBP3, MTOR, PARPBP, E2F1, IFT27, PIK3CA, CAT, CHST14, LONP1,
ERCC6, HTRA2, AEBP1, SOS2, FZD4, AHR, ALPG, RAB3GAP2, SHOC2, ERCC4, REG3A, POLR3A, UBE2A, HHIP, INPPL1, OPHN1, KMT2D, DAG1, GPC4, HACD1, SRA1, RAB3GAP1, PLVAP, SMARCE1, HUWE1,
CCDC174, KCNAB2, KMT5B, SIX6, TWIST1, MAMLD1, NALCN, IL21, HMGA2, TPM3, IGF2, EFNB1, COL3A1, PROKR2, SMS, HOXD13, ATR, EHMT1, TCTN2, KCNQ1, GHSR, ROBO1, PTCH2, B3GALNT2, GPRC6A,
SETD2, BRS3, POLE, OGT, DUOX1, WDPCP, FIG4, KIT, MAD2L2, RIPPLY2, MYH2, INSL3, NR0B1, XPA, SMARCA2, FAT4, MBTPS2, KISS1R, TGFBR3, AMHR2, CHD7, GTF2I, LHX1, BIN1, DAZ3,
OCRL, SMCHD1

Gene list: Cryptorchidism
Cryptorchidism (derived from the Greek κρυπτός, kryptos, meaning hidden and ὄρχις, orchis, meaning testicle) is the absence of one or both testes from the scrotum. It is the most common birth defect regarding male genitalia. In unique cases, cryptorchidism can develop later in life, often as late as young adulthood. About 3% of full-term and 30% of premature infant boys are born with at least one undescended testis. However, about 80% of cryptorchid testes descend by the first year of life (the majority within three months), making the true incidence of cryptorchidism around 1% overall. Cryptorchidism is distinct from monorchism the condition of having only one testicle. (Experimental Factor Ontology, EFO_0004562)
Link: https://www.disgenet.org/browser/0/1/0/C0010417
